[3H]OSIP339391
Homo sapiens, Probes & Drugs

Targets (4):
- ADORA2A (adenosine A2a receptor): biochemical pActivity 6.48
- ADORA1 (adenosine A1 receptor): biochemical pActivity 7.43
- ADORA2B (adenosine A2b receptor): antagonist; biochemical pActivity 9.55; cellular pActivity 9.3
- ADORA3 (adenosine A3 receptor): biochemical pActivity 6.35
